Organism: Homo sapiens
Source: Harmonizome dataset DisGeNET Gene-Disease Associations
Set type: disease
Association: gene-disease associations curated from genetic association studies
Measurement: genetic association by data aggregation from genome-wide association and other genetic association studies

Genes (8):
LLGL1, LGI4, RELN, ADAM22, CRISPLD2, ADGRV1, LGI1, DEPDC5

Set: Autosomal Dominant Lateral Temporal Lobe Epilepsy
Link: https://www.disgenet.org/browser/0/1/0/C1838062
